membrane
Homo sapiens, Harmonizome dataset COMPARTMENTS Experimental Protein Localization Evidence Scores

Double layer of lipid molecules that encloses all cells, and, in eukaryotes, many organelles; may be a single or double lipid bilayer; also includes associated proteins. (Gene Ontology, GO_0016020)

Set type: cellular component
Association: protein-cellular component associations by integrating evidence from experimental studies
Measurement: association by data aggregation

Genes (1089):
TMPO, TPR, EPB41L3, PCSK7, JPT2, EZR, ZNF655, EMD, PLD1, CAMSAP1, MAP4, PDHX, AADAT, PCM1, NUP153, RAB29, APBB1, DIAPH3, CKAP5, ITSN1, CD99L2, SYNE2, UBQLN2, FLNA, B2M,
LMNB1, NHERF1, HSPB1, BAG3, FZD6, SUN2, LCP1, UBR2, TEX35, ATP6V1C1, PYGL, USPL1, CDAN1, GPRC5A, AMACR, CALD1, NCS1, FARS2, IKZF3, DENND6B, RNF6, GPI, CTNNB1, MSN, RCCD1,
SLC16A3, MARCHF7, NF2, EBAG9, LIMA1, BKGD, ADA, MADD, PALB2, EGFR, ENAH, ERBB2, AHNAK, CCDC81, CD44, PRKCA, CCDC124, ANKRD13A, SLC41A3, TOR1AIP1, TMEM43, NUP35, SLC1A5, ADD1, STX18,
AHNAK2, HPS3, ITGA3, ITGA7, SLC36A4, AAAS, PHACTR4, GSDMA, PTPN12, TDG, CIP2A, LRRC23, BBOF1, RAB3GAP2, SRD5A3, TRIML2, EVI2B, ZNF839, SLC17A5, COBLL1, LIF, GPATCH2, SMPD2, BRIP1, TTC23,
ENO3, OBSCN, SORBS1, ODC1, CCDC71, EPB41L5, DKK1, BOC, OTULIN, SKA3, PPP1R13B, MPHOSPH9, MPHOSPH8, ADSS2, SAMD4A, ARHGAP40, CDC42EP1, CDC42EP4, CLBA1, MTM1, SERPINB3, FAM76B, SPATA12, HFE, ZNF213,
GPR142, SLC7A6, ACTN1, GPR157, ARB2A, SPART, TMEM258, SLC35F5, TRAPPC14, SLK, NMBR, CFAP157, MARK3, WDR12, APEH, CHMP6, EEIG2, C8orf33, CFAP418, NSD2, ALDH3A1, NHSL3, DENND10, RAB27B, NUP62,
AEN, RILPL1, FSD1L, IFI30, MARCHF10, BLOC1S6, SLC38A5, SLC38A7, SLC38A6, YBX1, RIF1, UBXN10, FCHSD2, FANCG, CIAO3, ATP10D, WWP1, CTSF, CTSV, UBA3, PHF20, PDGFC, UBAC1, TSPYL2, STRAP,
SIGLEC10, PROS1, BASP1, LRRC7, RRP8, TNFRSF12A, SCNN1D, BCORL1, THEMIS2, ARL3, ARL6, RRM1, SLC4A7, SLC4A2, DCTN6, KNTC1, ITGB5, ITGB7, ITGB8, BLTP3B, C1QBP, CTXN1, DAAM1, C2orf42, CDCA5,
ZNF598, ZNF599, CXADR, SLC75A1, TTC17, EPGN, ZFP90, CNTD1, EPCAM, WBP4, KLK10, SNCG, GPN3, DENND1B, RTL4, SLC45A4, IFRD1, CCDC77, DOCK2, NFATC2, PVR, OCIAD2, TEKT2, IL13, ZDHHC20,
PKIG, NUP155, ZC3HC1, HSCB, DAB2, OGT, PHF7, RABAC1, KIF3C, STAMBP, CCDC24, WDR6, WDR3, SNX33, HSD17B1, PEBP1, PROSER2, DDI2, ERCC4, KDF1, MRPS15, MRPS14, ITSN2, AFAP1L1, CLMB,
BAIAP2L1, FASN, SRA1, AGGF1, AHCTF1, NPFFR2, ABTB1, POLR3F, MTPAP, TMEM205, HMGCS1, ADAM2, UGT8, C5orf22, MKRN1, MKRN3, MCAM, PRKD1, KLF5, KLF9, MCTS1, SFSWAP, NMT2, PHGDH, LRRIQ3,
CEP15, TIGD7, KIAA1958, TPGS2, METRN, PGS1, UBE3C, GCH1, CNKSR3, CNKSR2, TBC1D19, FAM222A, STAMBPL1, EVA1A, PALM, GPBP1, AQP4, FHL1, PAWR, KCNS3, GLRX3, S100A13, S100A12, S100A16, KLHL7,
SYNE1, EFCAB7, DHDDS, DKK3, TRAPPC11, TRAPPC13, CST6, EPB41L4B, CERS2, SYNC, NMT1, KCNA6, VANGL1, BTN2A1, TTLL12, PLAU, PLAA, ZNF706, XPC, GTSE1, NSL1, GOLPH3L, CUEDC2, RFX7, ZNF2,
BRDT, VIL1, AKIRIN1, ASAP1, OLR1, SRRM3, TM2D2, ARHGAP23, ARHGAP22, ARHGAP29, C14orf93, DYNC1LI1, EFHC1, SH3BGR, CTNNBIP1, KIAA1549, TASP1, PALM3, ATP6V0A2, LLGL1, NANP, SPG11, MARCKS, TMEM109, SAMHD1,
CHMP2A, CFAP410, GRK3, UBE2D4, UBE2D2, UBE2D1, EDNRA, EDNRB, APOB, CCDC59, FBXO38, HYLS1, DFFA, MRPL42, MRPL44, TRIP6, DHPS, CCDC8, MRPS23, JMJD4, ZHX2, MET, NHERF2, MEPCE, KCNC2,
NGFR, CMTM4, SIPA1L3, GNG2, PPP2R1B, ZMYND10, KRTAP25-1, LIG4, NAV3, TMEM186, HMOX1, FNIP2, PDCD7, ARFGEF2, ITPRID2, ACLY, LSR, DHRS7B, CALML5, AGRN, PACRGL, ATXN10, RAP1GAP2, ABHD3, TWF2,
AKAP11, FZD1, MRTO4, NUP43, WDFY3, ANKRD37, AK9, TULP3, INCENP, LRRFIP1, LRRFIP2, C5AR1, CDH2, SLC7A5, IPO5, PAPPA, CEP70, SMG9, ARMCX6, ARMCX5, PAFAH1B2, SFN, STARD13, BLVRB, GLRX,
PPFIBP1, KIF26B, BLTP3A, TNRC18, CTNND1, MSTO1, ZBTB1, CASC3, TMX4, CDC42SE2, PUM2, SMAGP, PKM, CEP170, COMTD1, TRPM4, CD81, CD83, NCAM1, TICAM1, CGN, ARL6IP6, RCC1, SQLE, SYTL2,
DNAJB2, DNAJB4, CIB1, SVIL, FCAR, FLCN, PTPN4, C10orf90, ENKD1, NCKAP5, GSTP1, KIF18B, TGM2, UBTD1, DNAJB9, RNF149, RNF145, RNF146, CAST, TTF1, ANXA1, ANXA5, PYGB, PFAS, SLC19A1,
PPP1R12B, MAP3K21, UPF3A, MMP15, MMP10, MMACHC, RIOK3, IL33, ERAP1, DDX50, DNAH6, HSD17B10, CKAP2L, IL18BP, RPE, SYMPK, CDC14B, ZNF407, PPP6R3, FLNB, FLNC, DCAF16, PSMD9, C2CD2L, PRC1,
LMCD1, ZNF397, ACAP2, DDAH1, ARL4C, GLE1, KIF17, SPATC1L, NSFL1C, ABHD18, CFAP299, PSTPIP2, ICAM1, MAP4K1, MAP4K5, PSAT1, PXK, SPINT1, STAG2, BRAP, XPO1, XPO6, OPHN1, AMPD3, TET1,
PRDX6, AXIN2, ALDH1A3, RHOA, ZNF484, ZNF487, PRPF19, ESD, RIOK2, DUS1L, DHRS4, FLACC1, SRPRB, TLN1, CCDC83, CMSS1, SDC2, SDC4, DGKH, NPL, BSDC1, EXOC1, EXOC7, ANK2, SSH3,
SSH1, CENPT, TRIB3, DHX37, MYO9A, ABCC1, NDUFB4, ANKRD45, RBM33, MCMBP, POFUT4, ARHGEF28, NOPCHAP1, TDO2, HIC2, CCNYL1, ABCA7, PALS1, GORASP2, SURF2, CORO2B, CORO2A, VPS50, MAP2K1, IKZF5,
BRPF1, LUZP6, SPN, FAM169A, RETREG3, RNF114, SPHK1, DPYSL2, MLF2, CFLAR, RSPH3, CLCN6, UTRN, CHD1L, RAPH1, MYO1C, MYO1B, CTPS1, LGALS3, LGALS1, NMB, MYO10, SLC39A10, SLC39A14, MICAL2,
RASSF1, RASSF3, CHD2, CAP1, CAPS, CAPG, MPL, IL6ST, DBN1, OR8S1, ERC1, CDK16, BFSP2, BFSP1, GINM1, TBC1D5, CSKMT, DDX23, STOML2, NT5E, GNAS, PTCD3, GPRIN1, RNF5, LRRC69,
MISP, ACTR6, KHDRBS2, CBY2, WNT8A, LEMD2, S100A2, LONRF3, LONRF1, ANKRD11, COPZ1, NUDCD3, STX4, TBC1D22B, NKTR, BRCA1, TASOR, TASOR2, CCDC34, GTPBP4, ATP8B1, ZBTB33, TRIM44, PFDN1, MCOLN1,
CCDC144NL, RTN4R, NUDT16L1, TTLL5, HYCC1, GCC1, TRDN, EHBP1L1, GPR183, RPS6KA2, FTCD, RAB23, NQO1, KIAA0930, TMEM218, UQCC6, TJP2, TJP1, TOR1A, TDRKH, GAPDH, SLC3A2, FSCN1, NLRP10, ZNF518B,
ADRM1, SENP1, SLC2A13, HERPUD1, GADL1, ADAMTSL4, CA9, UBE2C, UBE2S, EIF5, KATNIP, HAUS7, HENMT1, SDCBP, VPS8, ARHGEF11, ARHGEF12, TMEM63B, FBLN7, ZNF185, BORCS5, CRYL1, CORO1C, WASF2, RALGAPA2,
PNCK, NPRL2, SIRT2, PGAP3, MFAP1, SNAP23, CCT3, LBR, ACIN1, FABP5, FABP2, EIF5B, COPRS, TCHHL1, MLST8, NCBP1, PROCA1, PPTC7, OLIG2, OLIG3, COL16A1, LCORL, SLC16A2, ARHGAP33, SLBP,
LRCH2, MBD3L1, DSG2, RCSD1, TMEM266, DCUN1D2, AVEN, TES, CCBE1, PSMC6, LUC7L3, GFOD1, ATG13, CCDC62, ANKEF1, PDZD8, RNF166, ARK2C, RNF169, ZBTB41, LASP1, MICALL1, KPTN, NIBAN1, NIBAN2,
TPD52, MDH2, CASP4, AKT3, ASPM, C17orf58, HROB, IRAK4, CEP295, TNKS, PDLIM5, ZDHHC5, HES6, GPR156, QKI, KPNB1, PKP1, MIR4273, ELMO3, RAB13, TMEM245, DCBLD2, PCDHB4, RPAP3, GFRA3,
LNX2, SNX9, PDIA5, MUC1, TSG101, ATE1, HOMER3, HOMER2, THAP7, EPS8L2, YOD1, CROCC, TXNDC9, PRMT7, CX3CL1, NUP50, PRICKLE3, SMAP1, N4BP2, SLC46A3, SLC46A1, COBL, COQ8B, ADCK5, SLC26A8,
POM121C, ARFGAP2, NEK1, VWA5B1, BNIP2, NAB1, AKAP10, JAG1, USP21, USP20, ARHGEF1, CDH1, CDH4, ZNF503, NUAK2, FGD1, FBRSL1, ZBTB4, CUL4B, FMNL2, FMNL3, MED28, SEPTIN7, SEPTIN3, PARP6,
LAX1, YES1, NELL2, BTN3A3, ZNF749, YTHDC1, GCLM, RELL1, ZNF18, NFE2L2, STK17B, ZC3H11A, BCAR1, BCAR3, MIMS2, CRTC1, CD4, CD9, ABCC4, ABCC3, CRYAB, CFL2, TPRN, EIF2B4, EIF2B2,
EIF2B3, MYBL1, SRC, ZNF329, SLCO1B3, PIGB, PIGN, PIGQ, PIGX, MIR1273D, MLH1, PCLO, DNAJC6, DNAJC2, RNF157, NEO1, SLC22A14, ERBB3, ZRANB3, AAK1, HINT1, PLEKHO2, ZDBF2, ARFGAP1, IL12RB2,
ATP6AP1, ACOT9, TENT4A, TENT4B, LRBA, TOLLIP, HYI, AFDN, PCDHA1, IL15RA, OAS3, DDX60L, TMEM97, GNAI2, ACHE, TSSC4, RC3H1, CRAT, CCDC15, COX6B2, CLDN4, RDX, PPP1R42, ERBIN, DAO,
LRP12, BICD2, PPP4C, ZSWIM1, ZSWIM8, CSDE1, ARF1, CD47, CD46, MFSD2A, NUBP1, SH3PXD2B, FYB1, CD79B, CATSPER2, SLF2, ULBP2, ULBP3, UQCC1, RBMX2, SIN3B, SUMO1, ANKIB1, MIB1, ING5,
ING1, AMPH, TACSTD2, HAPLN3, PRKCZ, CCDC97, SETDB1, SETDB2, GPATCH1, RABEPK, SNRK, RB1CC1, MCF2L2, BRSK1, PLEKHA4, BTBD8, JAZF1, L1CAM, ZNF20, TSPO, PODXL, CCNT2, SLC9A1, SLC9A3, PLCB1,
FAS, COG3, LZTS2, PAK1IP1, TRMT1, SEMA3C, CREB3L4, OSCP1, MYOF, RASAL1, RASAL2, CCDC125, DTYMK, TOPBP1, NUP58, CDS1, GSR, ATP2B1, ATP2B3, ATP2B4, PTPRN2, SORL1, ORC2, ORC1, DMKN,
OSGEP, RECQL5, RECQL4, PHLDB3, CEP57L1, WIPF2, C9, AP3B2, NFKBIA, PPP1CB, SOCS5, EOGT, STPG1, PGRMC2, SAMD15, TEX9, ARHGAP10, ARHGAP18, IL7R, TIMD4, ZNF124, ARMC12, MSH6, LRRC71, VCPIP1,
ABCB11, HCFC2, ZNF688, IL16, IQGAP1, IQGAP2, LAMTOR1, HSH2D, INTS14, AFG1L, METAP2, SNUPN, PRPF38A, LAMA4, VSIG4, CYB5D2, BCO2, NGEF, GPBP1L1, BST2, LY6K, OCLN, TYW3, SCAMP4, RASD2,
CEP89, TMEM192, SHROOM2, SRPK1, PIRT, GCA, PRPF40B, GPCPD1, VASP, CFAP251, USP42, C3orf38, TRIM38, ZMYM2, ANO1, ANO2, HIP1R, GTF2I, ASH2L, LPIN2, TBC1D30, PKD2L2, CARNMT1, RGP1, FAIM,
DNAAF1, CFAP97, PDS5A, RSBN1L, ZNF227, BNC2, BZW2, LINS1, MYH9, CADM4, CNNM4, PIP5K1A, SUGT1, ZC3HAV1, SCEL, GK5, STUB1, DLEU1, CDV3, ZNF521, FKBP2, TBCE, GRAMD1A, YIPF4, SUDS3,
OXSR1, USP2, USP4, KNOP1, SPMAP2, STAT2, BMPR1B, SUCLG2, ZNF79, FZR1, SPATS2, PHF20L1, ACAP3, CAVIN1
